Set: basal peduncular hypothalamus
Species: Mus musculus
Database: Enrichr library Allen Brain Atlas
Set type: genes expressed above or below the brain average in a brain structure
Resource: http://www.brain-map.org/

Up-regulated or higher (301):
Abcc9, Accs, Acp2, Acrv1, Adamts2, Adamts1, Adcyap1, Adh7, Adm, Adra2a, Akr1b10, Aldh1l2, Alppl2, Amhr2, Anks6, Anxa13, Appbp2, Aqp7, Arg1, Arhgap36, Arhgap6, Arl10, Arl6, Armcx3, Art4,
Asb4, Aspn, Atoh1, Baiap2l1, Baiap3, Bcs1l, Bex4, Bhlha15, Bsx, Btn1a1, C10ORF10, C17ORF99, C19ORF47, C2, C2ORF49, C6ORF15, C6ORF211, Cabyr, Calcr, Calcrl, Capn9, Cartpt, Cbx5, Ccdc78, Ccdc82,
Ccl22, Ccn4, Ccnb1, Cd200r1, Cd300e, Cd320, Cd44, Cd5, Cd74, Cd8b1, Cdhr2, Cdk20, Cftr, Chad, Chaf1a, Chrm5, Chsy1, Clcc1, Cln3, Cmtm7, Cnr2, Crabp2, Creb3l3, Crebzf, Crip1,
CSHL1, Csn2, Ctss, Ctxn2, Cul7, Cwc15, Cxcl13, D2hgdh, Dcxr, Ddx39b, Dera, Dhrs7c, Crp, Dnajc16, Dnase1l3, Dpagt1, Dph2, Dpm3, Dppa4, Dusp19, Eaf2, Eml6, Emp3, Enox2, Epm2aip1,
Epx, Esr1, Esyt3, Exoc6, F3, Fah, Fam53a, Fbln1, Fbp2, Fbxo10, Fezf1, Fgf3, Fgfr3, Fhl1, Foxb1, Frg1, Frmpd2, G3bp1, Gabrp, Gabrq, Gal, Galns, Galr1, Gast, Gba1,
Gcgr, Get1, Ghrhr, Gnai2, Gpc4, Gpld1, Gpn3, Gpr101, Gpr35, Gpr62, Gpx3, Gpx7, Grn, Gsta3, Gtf3c2, Ngb, Gzmk, Hc, Hcrt, Hdc, Hgd, Hhat, Hmgcs2, Hpx, Hspa13,
Iapp, Icam4, Igf2, Il17f, Il27ra, Il6ra, Insl5, Ints9, Isl1, Isl2, Itgb6, Itih3, Itln1, Jag1, Jarid2, Kif18a, Kmt5c, Krt14, Lair1, Lap3, Ldoc1, Lgals2, Lmbr1l, Lmo1, Lrch1,
Lrrc42, Lsamp, Luc7l, Ly96, Macrod1, Magel2, Mapkap1, Marcksl1, Masp2, Mesd, Mogat2, Mpo, Mpzl2, Mrgpre, Pip, Muc13, Mycbpap, Mylk, Myoz1, N4bp1, Nenf, Nfil3, Nkain2, Nr5a1, Nup155,
Nupr1, Nxph4, Odad4, Or10v1, Or1q1, Otp, P2ry10, Pafah2, Pcbd1, Pcdhb3, Pcsk1, Peg10, Peli2, Ggt1, Phospho2, Pigl, Pik3c2a, Pitx2, Pkp3, Pla2g10, Plagl1, Plpp2, Plscr1, Pmch, Pnpla2,
Pold2, Poldip3, Prpsap2, Pts, Qpct, Rab27a, Rab7b, Rbl1, Rbmx2, Rcn1, Rcbtb2, Rhebl1, Rnase10, Rnase4, Rpap2, Rwdd2b, Sardh, Scara5, Scg2, Sdc2, Sell, Sema4a, Serping1, Sft2d2, Shd,
Shisa4, Shq1, Slc12a4, Slc16a10, Slc18a2, Slc1a4, Slc24a1, Slc25a15, Slc25a24, Slc25a32, Slc5a11, Slc6a3, Smad2, Smpd2, Sncaip, Spint2, Spon2, Sptlc3, Sstr1, Stab1, Tac2, Tacr3, Tap2, Tbrg4, Tent5a,
Tgfbr1, Timp1, Tlr6, Tmbim6, Tmem145, Tmem168, Tmem176a, Tmem183a, Tmem219, Tmub1, Tnfrsf17, Tnrc6a, Trhr, Ucp1, UGT1A4, Unc119, Ung, Vangl2, Vash2, Vkorc1, Vmo1, Vwa1, Wdr6, Wee2, Wfdc5,
Wif1

Down-regulated or lower (300):
Kcna1, Msh6, Snx31, Laptm4b, Krt35, Ptk7, Mchr1, Prkag1, Eif1ax, Znhit2, Stk10, Tbc1d9, Ctnna2, Ube2u, Plpbp, Nploc4, Slc25a5, Cd72, Uggt1, Eef1akmt1, Bmal1, Pik3cb, Rnf103, Trim37, Polg,
Dnajb14, ZNF799, Kcnq3, Kpna2, Csgalnact1, Krt12, Zfp804a, Acbd5, Klf13, Bdp1, KIAA1377, Imp4, Twist1, C16ORF46, BOD1L1, Brsk2, Rab11fip5, Sema7a, Psmd5, Snap23, Eif1b, Gspt1, ATP5J2-PTCD1, Adgrg7, Cbx8,
Mgat5, Cibar1, Plaa, Traf3, Tpcn1, Gfod1, Chpf, Rp2, Srl, Jagn1, Trim8, Mgat5b, Gtsf1l, Mylpf, Gtf2h5, Ncbp2, Asap1, Kcp, Kcnj12, Psme4, Mtus2, Bicdl1, Polr2f, Ralgps1, Polr2e,
Mecr, Septin2, Lrrtm3, Ttc39b, Cox6a1, Akr1e1, Hkdc1, Dixdc1, Mfap3l, Pdcd10, Fbxo33, Endou, Ro60, Cc2d1b, Abcg1, Rigi, Psmd9, Sfmbt2, Smad1, Mgst3, Rdh11, Cacnb4, Cdan1, Klf12, Arl11,
Grsf1, Dld, Psmd12, Larp4, Adgrl1, Ptrh1, Mphosph8, Ing3, Txlng, Fbxl17, Slc25a40, Gpr135, Ankrd35, Napa, Mettl4, Ccdc28b, Intu, Atp10a, Meis2, Msh3, Gmppb, Evi5, Ccng2, Preb, Ube4b,
Irf4, Impa1, Ube3b, Zfp341, Zdhhc21, Strn, Parp1, Tab1, Ift46, Foxk1, Lrrfip1, Cds1, Dgke, Tdp2, Rab7, Glt1d1, Jmjd1c, Rab10, Stard3, Ube2d1, Ddx49, Gramd1b, Exoc8, Atg12, Scfd1,
Fktn, Ppp2r2a, Chm, Sctr, Dync2i1, Nek1, Mtpap, Rwdd1, Arl4d, Nlk, Cdh7, Pacsin3, Kctd17, Kif3c, Taf5l, Drc7, C11ORF87, Cdk5rap2, Hapln1, Polh, Pias3, Trmt61a, Pigk, Zc3h12c, Pcdhac2,
Nckipsd, Prss56, Tent4a, Rab33b, Tmem220, Snrpd3, Tmem216, Ehd2, Cog6, Metap1, Hif1an, Trim36, Insc, Mxd1, Mtmr3, Sin3a, KIAA1549L, Soat1, Net1, Tspan5, Fam91a1, Snx17, Necab3, Hectd1, Ccdc92,
Zswim7, Polrmt, Tlk1, Itpr1, Kif27, Rasgef1b, Depdc5, Slc9d1, Ccdc88a, Slitrk4, Zmat3, Mob4, Tbc1d30, Terf2, Gnal, Cdk5, Zfp367, Gal3st2, Pgs1, Gabpa, Ccdc134, Rint1, Mtdh, Bag5, Rhot1,
Ints5, Scn8a, Rasef, Fen1, Tlk2, Otog, Mrpl3, Umodl1, Wtap, Cstf1, Snn, Lsm14b, Fam98b, Krt75, Jund, Tmem74, Taf11, Senp5, Gpr180, B3galt1, Pcdhb6, Mrpl34, Rnf4, Clec4f, Tmed5,
Slc5a7, C18ORF32, Rabep1, Plekhg4, Ogdhl, Slc25a37, Trim23, Ptpru, Lmtk2, Kcnab1, Slco1c1, Gins2, Kdm5c, Slc25a47, Rbbp4, Purg, Bud13, Ankrd34c, SIGLEC8, Ppargc1b, ZNF169, Ncbp1, Vps25, Rnf20, Rps6ka1,
Selenoi, Tapt1, C14ORF80, Exoc4, Glcci1, Eef1akmt2, Jam2, Spsb3, Psmb6, C14ORF169, Adra1a, Rtp1, Eml1, Gucy1a2, Hpgds, Apobr, C3ORF18, Polr2j, Tsc22d3, Npb, Rimkla, Ppm1h, P3h2, Trim10, Sema3g
